Gene list: Anterior segment mesenchymal dysgenesis
Species: Homo sapiens
Database: Enrichr library Rare Diseases AutoRIF Gene Lists
Set type: genes associated with a disease
Resource: https://amp.pharm.mssm.edu/geneshot/

Genes (34):
- BEST1 (bestrophin 1)
- BMP4 (bone morphogenetic protein 4)
- COL4A1 (collagen type IV alpha 1 chain)
- CRYAA (crystallin alpha A)
- CRYBA4 (crystallin beta A4)
- CRYGC (crystallin gamma C)
- CRYGD (crystallin gamma D)
- CYP1B1 (cytochrome P450 family 1 subfamily B member 1)
- DNAJB1 (DnaJ heat shock protein family (Hsp40) member B1)
- EFEMP2 (EGF-like fibulin extracellular matrix protein 2)
- EGF (epidermal growth factor)
- EYA1 (EYA transcriptional coactivator and phosphatase 1)
- FOXC1 (forkhead box C1)
- FOXE3 (forkhead box E3)
- FOXF2 (forkhead box F2)
- FOXQ1 (forkhead box Q1)
- GDF6 (growth differentiation factor 6)
- GJA8 (gap junction protein alpha 8)
- HCCS (holocytochrome c synthase)
- HSF4 (heat shock transcription factor 4)
- MAF (MAF bZIP transcription factor)
- MSX1 (msh homeobox 1)
- NR2E1 (nuclear receptor subfamily 2 group E member 1)
- PAX6 (paired box 6)
- PDGFRB (platelet derived growth factor receptor beta)
- PIP (prolactin induced protein)
- PITX1 (paired like homeodomain 1)
- PITX2 (paired like homeodomain 2)
- PITX3 (paired like homeodomain 3)
- PROX1 (prospero homeobox 1)
- SH3PXD2B (SH3 and PX domains 2B)
- SHH (sonic hedgehog signaling molecule)
- TCF3 (transcription factor 3)
- TSC1 (TSC complex subunit 1)
